# DNA damage response

Organism: Mus musculus
Source: Gene Ontology annotations
Aspect: biological process
Further genes annotated only to more specific terms: 412
Evidence codes: EXP inferred from experiment; IBA biological aspect of ancestor; IDA direct assay; IEA electronic annotation; IEP expression pattern; IGI genetic interaction; IMP mutant phenotype; ISO sequence orthology; ISS sequence or structural similarity; NAS non-traceable author statement; TAS traceable author statement

Any process that results in a change in state or activity of a cell (in terms of movement, secretion, enzyme production, gene expression, etc.) as a result of a stimulus indicating damage to its DNA from environmental insults or errors during metabolism.

Genes annotated directly (137):
- Abcc1 (ATP-binding cassette, sub-family C member 1): acts upstream of or within, IMP (occurs in fetal cardiomyocyte) PMID:26822305; IMP (occurs in fibroblast of cardiac tissue) PMID:26822305
- Aim2 (absent in melanoma 2): involved in, IDA PMID:27846608; IDA PMID:32350463
- Apbb1 (amyloid beta precursor protein binding family B member 1): involved in, IDA PMID:17121854; IBA; ISO
- Ash2l (ASH2 like histone lysine methyltransferase complex subunit): acts upstream of or within, ISO PMID:17500065
- Atad3a (ATPase family, AAA domain containing 3A): involved in, ISS; IEA
- Atad5 (ATPase family, AAA domain containing 5): acts upstream of or within, IMP PMID:15983387
- Atf2 (activating transcription factor 2): involved in, IMP PMID:15916964; ISS; IEA; ISO
- Atm (ataxia telangiectasia mutated): acts upstream of or within, TAS PMID:11040211; IGI with Rad54b PMID:19061978; IGI with Rad54l PMID:19061978; ISO; 1 more | involved in, IEA; ISO
- Atr (ataxia telangiectasia and Rad3 related): acts upstream of or within, IDA PMID:15983387; ISO | involved in, ISO
- Babam2 (BRISC and BRCA1 A complex member 2): involved in, ISS; IEA
- Bard1 (BRCA1 associated RING domain 1): involved in, NAS PMID:16651405
- Batf (basic leucine zipper transcription factor, ATF-like): involved in, IMP PMID:22385964
- Bax (BCL2-associated X protein): acts upstream of or within, IMP PMID:12952892; IMP (occurs in neuron) PMID:9454845
- Baz1b (bromodomain adjacent to zinc finger domain, 1B): involved in, NAS PMID:19092802; ISS; IBA; IEA; 1 more
- Bbc3 (BCL2 binding component 3): involved in, IGI with Trp53 PMID:20818388
- Bbs10 (Bardet-Biedl syndrome 10): acts upstream of or within, IMP (occurs in photoreceptor cell) PMID:40151639
- Bccip (BRCA2 and CDKN1A interacting protein): involved in, IMP PMID:21966279
- Brat1 (BRCA1-associated ATM activator 1): involved in, IEA; ISS; IBA; ISO
- Brca1 (breast cancer 1, early onset): acts upstream of or within, IMP (occurs in stem cell of epidermis; occurs in coat hair follicle) PMID:23271346 | involved in, NAS PMID:16651405; IEA
- Brca2 (breast cancer 2, early onset): involved in, IDA PMID:12410562; IEA; ISO
- Casp2 (caspase 2): involved in, NAS PMID:15073321
- Casp3 (caspase 3): acts upstream of or within, IDA (occurs in neuron; occurs in telencephalon) PMID:11092819
- Casp9 (caspase 9): acts upstream of or within, IMP (occurs in neuron; occurs in telencephalon) PMID:11092819 | involved in, ISS; IEA; ISO
- Cdk6 (cyclin dependent kinase 6): involved in, ISO; IEA
- Cdkn1a (cyclin dependent kinase inhibitor 1A): acts upstream of or within, IMP PMID:12952892 | involved in, IBA; IEA; ISO
- Cdkn3 (cyclin dependent kinase inhibitor 3): acts upstream of or within, ISO PMID:24550317
- Cenps (centromere protein S): involved in, ISS; IEA
- Chd2 (chromodomain helicase DNA binding protein 2): acts upstream of or within, IMP (occurs in fibroblast) PMID:19137022
- Chek1 (checkpoint kinase 1): acts upstream of or within, IDA PMID:11790307; IDA PMID:12529385 | involved in, IMP PMID:18243098; IEA; ISO
- Chek2 (checkpoint kinase 2): acts upstream of or within, ISO PMID:24550317 | involved in, ISS; ISO
- Cib1 (calcium and integrin binding 1): involved in, ISO; ISS PMID:12011095
- Cradd (CASP2 and RIPK1 domain containing adaptor with death domain): involved in, NAS PMID:15073321
- Ctc1 (CTS telomere maintenance complex component 1): acts upstream of or within, IMP PMID:22531781
- Cul4a (cullin 4A): involved in, EXP PMID:22118460; IBA; IEA; ISO
- Cul4b (cullin 4B): involved in, IBA; ISS
- Cyren (cell cycle regulator of NHEJ): involved in, IDA PMID:30017584
- D7Ertd443e (DNA segment, Chr 7, ERATO Doi 443, expressed): involved in, IDA PMID:20154723
- Ddb1 (damage specific DNA binding protein 1): involved in, EXP PMID:22118460; IEA; ISS; ISO
- Ddb2 (damage specific DNA binding protein 2): involved in, EXP PMID:22118460; ISS; ISO
- Ddias (DNA damage-induced apoptosis suppressor): acts upstream of or within, IMP (occurs in fibroblast) PMID:17515607
- Ddx11 (DEAD/H box helicase 11): involved in, ISS
- Dgcr8 (DGCR8, microprocessor complex subunit): acts upstream of or within, ISO | involved in, IEA; ISO
- Ercc1 (excision repair cross-complementing rodent repair deficiency, complementation group 1): acts upstream of or within, IMP (occurs in epiblast cell) PMID:11707424; IMP (occurs in erythroid progenitor cell) PMID:15692571; IMP (occurs in totipotent stem cell) PMID:15979950; IMP (occurs in fibroblast) PMID:9197240
- Ercc6 (excision repair cross-complementing rodent repair deficiency, complementation group 6): acts upstream of or within, IMP PMID:11408355; IMP (occurs in totipotent stem cell) PMID:15979950
- Fancd2 (Fanconi anemia, complementation group D2): acts upstream of or within, IMP PMID:12893777
- Fancf (Fanconi anemia, complementation group F): acts upstream of or within, IMP (occurs in fibroblast) PMID:21915857 | involved in, IBA
- Fancg (Fanconi anemia, complementation group G): acts upstream of or within, IMP PMID:11719385; IMP PMID:11823446 | involved in, IBA; IEA
- Fh1 (fumarate hydratase 1): involved in, ISO; ISS
- Foxo1 (forkhead box O1): involved in, IDA PMID:21196578
- Gcna (germ cell nuclear acidic protein): acts upstream of or within, IMP PMID:31839538
- Gfi1 (growth factor independent 1 transcription repressor): acts upstream of or within, ISO | involved in, ISS; ISO
- Helb (helicase (DNA) B): involved in, IMP PMID:26774285; IBA; IEA; ISO
- Hus1 (HUS1 checkpoint clamp component): acts upstream of or within, IDA PMID:11790307
- Ier3 (immediate early response 3): acts upstream of or within, IMP PMID:20467439; ISO
- Immp2l (IMP2 inner mitochondrial membrane peptidase-like (S. cerevisiae)): acts upstream of or within, IMP PMID:21824519
- Kat5 (K(lysine) acetyltransferase 5): involved in, IDA PMID:30297459; IEA; ISO
- Kdm4d (lysine (K)-specific demethylase 4D): acts upstream of or within, IDA PMID:24550317
- Kin (Kin17 DNA and RNA binding protein): involved in, IEP PMID:8954809; IBA; IEA
- Knl1 (kinetochore scaffold 1): acts upstream of or within, IMP PMID:31197172
- Lyn (Lyn proto-oncogene, Src family tyrosine kinase): involved in, IBA; ISO
- Mael (maelstrom spermatogenic transposon silencer): acts upstream of or within, IMP PMID:18694567
- Mapk1 (mitogen-activated protein kinase 1): acts upstream of or within, IDA PMID:15383658
- Mapk14 (mitogen-activated protein kinase 14): acts upstream of or within, IDA PMID:20212154
- Mapk3 (mitogen-activated protein kinase 3): acts upstream of or within, IDA PMID:15383658
- Mapt (microtubule-associated protein tau): involved in, IMP (occurs in neuron; part of regulation of cellular response to heat) PMID:21131359; ISO
- Mastl (microtubule associated serine/threonine kinase-like): involved in, ISS
- Mbd4 (methyl-CpG binding domain protein 4): acts upstream of or within, IMP PMID:14562041 | involved in, IEA
- Mcm8 (minichromosome maintenance 8 homologous recombination repair factor): involved in, IMP PMID:22771120; IEA; ISO
- Mcm9 (minichromosome maintenance 9 homologous recombination repair factor): involved in, IMP PMID:22771120; IEA; ISO
- Mdc1 (mediator of DNA damage checkpoint 1): involved in, IBA; ISO
- Mgmt (O-6-methylguanine-DNA methyltransferase): acts upstream of or within, IMP PMID:10657972; IMP PMID:9560238
- Mlh1 (mutL homolog 1): acts upstream of or within, IGI with Mgmt PMID:10657972; IMP PMID:14562041; IMP PMID:16204034; IGI with Mgmt PMID:9560238
- Mlh3 (mutL homolog 3): acts upstream of or within, IGI with Pms2 PMID:16204034; IMP PMID:16204034 | involved in, IEA
- Mlst8 (MTOR associated protein, LST8 homolog (S. cerevisiae)): involved in, NAS PMID:17041623
- Mre11a (MRE11A homolog A, double strand break repair nuclease): acts upstream of or within, ISO PMID:17500065 | involved in, ISS; ISO
- Msh2 (mutS homolog 2): acts upstream of or within, IMP PMID:10097137; IMP PMID:10720738; IMP PMID:11429706; IMP PMID:14744764
- Mtor (mechanistic target of rapamycin kinase): involved in, NAS PMID:17041623
- Myc (Myc proto-oncogene, bHLH transcription factor): acts upstream of or within, IDA PMID:20212154 | involved in, ISS; ISO
- Ncoa6 (nuclear receptor coactivator 6): acts upstream of or within, ISO PMID:17500065
- Nek1 (NIMA (never in mitosis gene a)-related expressed kinase 1): acts upstream of or within, IMP PMID:15604234
- Nuggc (nuclear GTPase, germinal center associated): acts upstream of or within, IMP PMID:22833677
- Ogg1 (8-oxoguanine DNA-glycosylase 1): acts upstream of or within, ISO PMID:19506022
- Pagr1a (PAXIP1 associated glutamate rich protein 1A): involved in, IMP PMID:19124460
- Parg (poly (ADP-ribose) glycohydrolase): acts upstream of or within, IMP PMID:15282315
- Parp1 (poly (ADP-ribose) polymerase family, member 1): acts upstream of or within, ISO; ISO PMID:24550317 | involved in, ISS; ISO
- Paxip1 (PAX interacting (with transcription-activation domain) protein 1): acts upstream of or within, IDA PMID:17500065 | involved in, IMP PMID:19124460; IBA; IEA
- Pidd1 (p53 induced death domain protein 1): involved in, NAS PMID:15073321; IEA; ISO
- Pierce1 (piercer of microtubule wall 1): acts upstream of or within, IMP PMID:21159655
- Plk3 (polo like kinase 3): involved in, IMP PMID:21376736; IBA; ISO
- Plk5 (polo like kinase 5): involved in, IDA PMID:20100802; IBA
- Pmaip1 (phorbol-12-myristate-13-acetate-induced protein 1): acts upstream of or within, IMP PMID:12952892 | involved in, IEA
- Pms2 (PMS1 homolog2, mismatch repair system component): acts upstream of or within, IGI with Mlh3 PMID:16204034; IMP PMID:16204034
- Pnkp (polynucleotide kinase 3'- phosphatase): involved in, IDA PMID:26774286; IEA
- Psen1 (presenilin 1): acts upstream of or within, IMP PMID:12460542 | involved in, IEA; ISO
- Psme4 (proteasome (prosome, macropain) activator subunit 4): involved in, IDA PMID:23706739
- Rad17 (RAD17 checkpoint clamp loader component): acts upstream of or within, IMP PMID:15297881 | involved in, IEA; ISO
- Rad18 (RAD18 E3 ubiquitin protein ligase): acts upstream of or within, IMP PMID:12509447; ISO PMID:25023518 | involved in, ISS; IEA; ISO
- Rad23a (RAD23 homolog A, nucleotide excision repair protein): acts upstream of or within, IGI with Rad23b PMID:12815074 | involved in, IEA
- Rad23b (RAD23 homolog B, nucleotide excision repair protein): acts upstream of or within, IDA PMID:12815074 | involved in, IEA
- Rad50 (RAD50 double strand break repair protein): acts upstream of or within, ISO PMID:17500065
- Rad51 (RAD51 recombinase): involved in, TAS PMID:8816780; ISS; IEA; ISO
- Rad51d (RAD51 paralog D): acts upstream of or within, IMP PMID:20813759
- Rad52 (RAD52 homolog, DNA repair protein): acts upstream of or within, ISO PMID:19506022
- Rad54b (RAD54 homolog B (S. cerevisiae)): acts upstream of or within, IMP PMID:16428451; IGI with Atm PMID:19061978
- Rad54l (RAD54 like (S. cerevisiae)): acts upstream of or within, IMP PMID:16428451; IGI with Atm PMID:19061978
- Rbbp5 (retinoblastoma binding protein 5, histone lysine methyltransferase complex subunit): acts upstream of or within, ISO PMID:17500065
- Rbx1 (ring-box 1): involved in, EXP PMID:22118460; IEA; ISS; ISO
- Rnf8 (ring finger protein 8): involved in, IDA PMID:21857671; IEA; ISS; ISO
- Rptor (regulatory associated protein of MTOR, complex 1): involved in, NAS PMID:17041623
- Setd7 (SET domain containing (lysine methyltransferase) 7): acts upstream of or within, ISO PMID:23509280
- Sfpq (splicing factor proline/glutamine rich (polypyrimidine tract binding protein associated)): acts upstream of or within, IMP PMID:20813759
- Sgk1 (serum/glucocorticoid regulated kinase 1): acts upstream of or within, IDA PMID:15383658
- Shprh (SNF2 histone linker PHD RING helicase): acts upstream of or within, ISO PMID:25023518 | involved in, IBA
- Sirt4 (sirtuin 4): involved in, IDA PMID:23562301
- Slf1 (SMC5-SMC6 complex localization factor 1): involved in, IDA PMID:22036607; ISS; IBA; IEA; 1 more
- Smarca5 (SNF2 related chromatin remodeling ATPase 5): involved in, NAS PMID:19092802
- Stk11 (serine/threonine kinase 11): involved in, IMP PMID:25329316; IBA; IEA; ISO
- Suv39h1 (suppressor of variegation 3-9 1): acts upstream of or within, ISO PMID:23509280
- Timeless (timeless circadian clock 1): involved in, IMP PMID:23418588; ISS; IEA; ISO
- Tipin (timeless interacting protein): involved in, IEA; IBA
- Topors (topoisomerase I binding, arginine/serine-rich): acts upstream of or within, IDA PMID:15735665 | involved in, ISS; IEA; ISO
- Trex1 (three prime repair exonuclease 1): acts upstream of or within, IDA PMID:20511593
- Trp53 (transformation related protein 53): acts upstream of or within, IMP (occurs in neuron; occurs in telencephalon) PMID:11092819; IMP PMID:12952892; IDA (occurs in fibroblast) PMID:14744935; IDA PMID:15383658; 2 more | involved in, ISO; ISS PMID:30089260
- Trp53bp1 (transformation related protein 53 binding protein 1): acts upstream of or within, ISO PMID:17500065 | involved in, ISO
- Trp73 (transformation related protein 73): acts upstream of or within, IMP PMID:16044147 | involved in, IEA; ISO
- Ttc5 (tetratricopeptide repeat domain 5): involved in, IMP PMID:15448695; IDA PMID:18833288
- Ugt1a1 (UDP glucuronosyltransferase 1 family, polypeptide A1): acts upstream of or within, IMP (occurs in hepatocyte) PMID:33961837
- Usp51 (ubiquitin specific protease 51): acts upstream of or within, ISO | involved in, ISS; IEA; ISO
- Vcp (valosin containing protein): acts upstream of or within, ISO | involved in, ISS; IEA; ISO
- Wdr48 (WD repeat domain 48): acts upstream of or within, IMP PMID:24001775 | involved in, ISS; IEA; ISO
- Xpc (xeroderma pigmentosum, complementation group C): acts upstream of or within, IMP PMID:15010313
- Xrcc2 (X-ray repair complementing 2): acts upstream of or within, IMP (occurs in totipotent stem cell) PMID:15979950; IMP (occurs in fibroblast) PMID:16777961
- Xrcc6 (X-ray repair cross complementing 6): acts upstream of or within, IMP (occurs in totipotent stem cell) PMID:15979950
- Yy1 (YY1 transcription factor): involved in, IMP PMID:18026119; IBA; IEA; ISO
- Zdhhc16 (zinc finger, DHHC domain containing 16): involved in, IMP PMID:27159997; IBA
- Zfp385a (zinc finger protein 385A): involved in, IMP PMID:17719541
- Zmpste24 (zinc metallopeptidase, STE24): acts upstream of or within, IMP PMID:15980864; IMP PMID:16079796; IMP PMID:21522133

Genes annotated directly: involved in, ISO (17):
- Aff1 (AF4/FMR2 family, member 1)
- Akt1 (Akt serine/threonine kinase 1)
- Ankle1 (ankyrin repeat and LEM domain containing 1)
- Bclaf1 (BCL2-associated transcription factor 1)
- Brd4 (bromodomain containing 4)
- Cdk2 (cyclin dependent kinase 2)
- Cdk5 (cyclin dependent kinase 5)
- Ctla4 (cytotoxic T-lymphocyte-associated protein 4)
- Foxp1 (forkhead box P1)
- Morc2b (microrchidia 2B)
- Nedd4 (neural precursor cell expressed, developmentally down-regulated 4)
- Prmt1 (protein arginine N-methyltransferase 1)
- Tlk2 (tousled-like kinase 2 (Arabidopsis))
- Trp63 (transformation related protein 63)
- Usp28 (ubiquitin specific peptidase 28)
- Zbtb38 (zinc finger and BTB domain containing 38)
- Zbtb40 (zinc finger and BTB domain containing 40)

Genes annotated directly: acts upstream of or within, ISO (8):
Btg2, Ccdc13, Ccnk, Hltf, Mcl1, Pias4, Rnf4, Ube2e2

Genes annotated directly: involved in, IEA; ISO (28):
Bcl2 Bcl3 Bcl6 Cdk1 Ercc8 Fbxo45 Flywch1 Gnl1 Hrob Mapk15 Mcm7 Nfatc2 Nipbl Nop53 Nsmce4a Parp2 Pias1 Prkcd Rad9a Sirt7 Spdya Stxbp4 Top2a Ube2b Vav3
Wrn Yap1 Zbtb4

Genes annotated directly: involved in, ISS; IBA; IEA; ISO (13):
Etaa1 Cgas Otub1 Macrod1 Oard1 H2ax Cdkn2aip Dcph1 Chd1l Ube2t Vrk1 Chchd6 Macrod2

Genes annotated directly: involved in, ISS; IEA; ISO (71):
Taok2 Rnf169 Nrde2 Ufl1 Wdr76 Ccnd1 Zranb3 Rbbp6 Topbp1 Fmn2 Smarcal1 Smc6 Dtl Endog Tigar Trir Fbxo31 Spindoc Mrnip Trim28 Nkx3-1 Fancl Nabp2 Traip Mtrex
Rbm24 Bod1l Herc2 Zbtb1 Rif1 Ints3 Polb Acer2 Fbxo5 Gnb1l Rpa1 Abl1 Prkdc Spidr Phf13 Polq Fbh1 Mcm10 Samhd1 Nupr2 Taok3 Setx Rfwd3 Nfat5 Xrcc5
Msl2 Zc3h12a Ubqln4 Zdhhc20 Wac Paxx Cbx5 Nsmce1 Nabp1 Usp10 Ikbkg Dcun1d5 Brsk1 Stk38 Mapkapk2 Taok1 Usp16 Alkbh8 Bkgd Polk Aplf

Genes annotated directly: involved in, ISS; ISO (22):
- Vcpip1 (valosin containing protein (p97)/p47 complex interacting protein 1)
- Blm (Bloom syndrome, RecQ like helicase)
- Smc5 (structural maintenance of chromosomes 5)
- Rad51ap1 (RAD51 associated protein 1)
- Mettl3 (methyltransferase 3, N6-adenosine-methyltransferase complex catalytic subunit)
- Fbxw7 (F-box and WD-40 domain protein 7)
- Fam111a (family with sequence similarity 111, member A)
- Apc (APC, WNT signaling pathway regulator)
- Cbx1 (chromobox 1)
- Rassf1 (Ras association (RalGDS/AF-6) domain family member 1)
- Tank (TRAF family member-associated Nf-kappa B activator)
- Npas2 (neuronal PAS domain protein 2)
- Dele1 (DAP3 binding cell death enhancer 1)
- Usp47 (ubiquitin specific peptidase 47)
- Rnf168 (ring finger protein 168)
- Morc2a (microrchidia 2A)
- Cip2a (cell proliferation regulating inhibitor of protein phosphatase 2A)
- Ercc6l2 (excision repair cross-complementing rodent repair deficiency, complementation group 6 like 2)
- Prap1 (proline-rich acidic protein 1)
- Pak1 (p21 (RAC1) activated kinase 1)
- Ubr5 (ubiquitin protein ligase E3 component n-recognin 5)
- Cbx3 (chromobox 3)

Genes annotated directly: involved in, IEA (7):
- Nbn (nibrin)
- Rev3l (REV3 like, DNA directed polymerase zeta catalytic subunit)
- Cbl (Cbl proto-oncogene)
- Xiap (X-linked inhibitor of apoptosis)
- Bid (BH3 interacting domain death agonist)
- Rps3 (ribosomal protein S3)
- Dyrk2 (dual-specificity tyrosine phosphorylation regulated kinase 2)

Genes annotated directly: involved in, IBA (16):
- Csnk2a2 (casein kinase 2, alpha prime polypeptide)
- Fanci (Fanconi anemia, complementation group I)
- Fbxw4 (F-box and WD-40 domain protein 4)
- Ighmbp2 (immunoglobulin mu DNA binding protein 2)
- Pole3 (polymerase (DNA directed), epsilon 3 (p17 subunit))
- Ppp4r3a (protein phosphatase 4 regulatory subunit 3A)
- Ppp4r3b (protein phosphatase 4 regulatory subunit 3B)
- Ppp4r3c1 (protein phosphatase 4 regulatory subunit 3C1)
- Ppp4r3c2 (protein phosphatase 4 regulatory subunit 3C2)
- Trip12 (thyroid hormone receptor interactor 12)
- Uba1y (ubiquitin-activating enzyme, Chr Y)
- Uba6 (ubiquitin-like modifier activating enzyme 6)
- Uba7 (ubiquitin-like modifier activating enzyme 7)
- Vrk2 (vaccinia related kinase 2)
- Vrk3 (vaccinia related kinase 3)
- Yy2 (Yy2 transcription factor)

Genes annotated directly: involved in, IBA; IEA; ISO (4):
Men1 Sirt1 Smg1 Uba1

Genes annotated directly: involved in, ISS; IBA; ISO (4):
- Faap20 (Fanconi anemia core complex associated protein 20)
- Nek4 (NIMA (never in mitosis gene a)-related expressed kinase 4)
- Slf2 (SMC5-SMC6 complex localization factor 2)
- Susd6 (sushi domain containing 6)

Genes annotated directly: involved in, IEA; ISS; ISO (6):
Alkbh7, Hmces, Sprtn, Hpf1, Pclaf, Inip

Shown not to apply (1):
- Ankle1 : involved in, IMP PMID:27010503

Complexes and other annotated entities (6):
- BRCA1-BARD1 complex: involved in, NAS PMID:16651405
- Caspase-2 PIDDosome: involved in, NAS PMID:15073321
- CRL4-DDB2 E3 ubiquitin ligase complex, CUL4A variant: involved in, EXP PMID:22118460
- CRL4-DDB2 E3 ubiquitin ligase complex, CUL4B variant: involved in, ISS
- mTORC1 complex: involved in, NAS PMID:17041623
- WICH chromatin remodelling complex: involved in, NAS PMID:19092802

Identifier: GO:0006974
Synonyms: cellular DNA damage response; cellular response to DNA damage stimulus; response to genotoxic stress
Parent terms: is a cellular response to stress
Child terms with annotated genes: DNA repair (419); DNA damage tolerance (30); intrinsic apoptotic signaling pathway in response to DNA damage (77); signal transduction in response to DNA damage (153); telomere maintenance in response to DNA damage (15); DNA repair-dependent chromatin remodeling (29); broken chromosome clustering (2)
